# dUTP biosynthetic process

Organism: Gallus gallus
Source: Gene Ontology annotations
Aspect: biological process
Evidence codes: IEA electronic annotation

The chemical reactions and pathways resulting in the formation of dUTP, deoxyuridine (5'-)triphosphate.

Genes annotated directly (1):
- CDADC1 (cytidine and dCMP deaminase domain containing 1): involved in, IEA

Identifier: GO:0006229
Synonyms: dUTP anabolism; dUTP biosynthesis; dUTP formation; dUTP synthesis
Parent terms: is a deoxyribonucleoside triphosphate biosynthetic process; is a pyrimidine deoxyribonucleoside triphosphate biosynthetic process; is a pyrimidine deoxyribonucleotide biosynthetic process; is a dUTP metabolic process
